GO term: signal peptidase complex
Species: Caenorhabditis elegans
Database: Gene Ontology annotations
Description: A protein complex that is located in the endoplasmic reticulum membrane and cleaves the signal sequence from precursor proteins following their transport out of the cytoplasmic space.
Identifier: GO:0005787
Parent terms: is a membrane protein complex; is a endoplasmic reticulum protein-containing complex; is a serine-type endopeptidase complex; part of endoplasmic reticulum membrane
Aspect: cellular component
Evidence codes: IBA biological aspect of ancestor; IEA electronic annotation

Genes annotated directly (4):
- spcs-3 (Signal peptidase complex subunit 3): part of, IEA; IBA
- spcs-1 (Signal peptidase complex subunit 1): part of, IEA; IBA
- sec-11 (Signal peptidase complex catalytic subunit SEC11): part of, IBA; IEA
- spcs-2 (Signal peptidase complex subunit 2): part of, IEA; IBA
